# thyroid gland development

Organism: Xenopus laevis
Source: Gene Ontology annotations
Aspect: biological process
Evidence codes: IEA electronic annotation; IEP expression pattern; IMP mutant phenotype

The process whose specific outcome is the progression of the thyroid gland over time, from its formation to the mature structure. The thyroid gland is an endoderm-derived gland that produces thyroid hormone.

Genes annotated directly (3):
- jag1.S (jagged 1 S homeolog): acts upstream of or within, IEA
- pax2.L (paired box 2 L homeolog): acts upstream of or within, IEP PMID:34946811; IMP PMID:34946811
- zbtb26.L (zinc finger and BTB domain containing 26 L homeolog): acts upstream of or within, IMP PMID:34946811

Identifier: GO:0030878
Parent terms: is a gland development; part of endocrine system development
